# spectrin

Organism: Homo sapiens
Source: Gene Ontology annotations
Aspect: cellular component
Evidence codes: IDA direct assay; IEA electronic annotation; IPI physical interaction; NAS non-traceable author statement; TAS traceable author statement

Membrane associated dimeric protein (240 and 220 kDa) of erythrocytes. Forms a complex with ankyrin, actin and probably other components of the membrane cytoskeleton, so that there is a mesh of proteins underlying the plasma membrane, potentially restricting the lateral mobility of integral proteins.

Genes annotated directly (9):
- EPB41L2 (erythrocyte membrane protein band 4.1 like 2): part of, TAS PMID:9598318
- PRKCB (protein kinase C beta): part of, IEA
- SPTA1 (spectrin alpha, erythrocytic 1): part of, TAS PMID:1634521; IPI PMID:20197550; IEA
- SPTAN1 (spectrin alpha, non-erythrocytic 1): part of, TAS PMID:2307671
- SPTB (spectrin beta, erythrocytic): part of, IPI PMID:20197550; TAS PMID:8226774; IEA
- SPTBN1 (spectrin beta, non-erythrocytic 1): part of, TAS PMID:1527002; IEA
- SPTBN2 (spectrin beta, non-erythrocytic 2): part of, IDA PMID:9826670; TAS PMID:9826670; IEA
- SPTBN4 (spectrin beta, non-erythrocytic 4): part of, IDA PMID:11086001; IEA
- SPTBN5 (spectrin beta, non-erythrocytic 5): part of, NAS PMID:10764729

Identifier: GO:0008091
Parent terms: is a protein-containing complex; part of cortical actin cytoskeleton
